# PeBoW complex

Organism: Rattus norvegicus
Source: Gene Ontology annotations
Aspect: cellular component
Evidence codes: IBA biological aspect of ancestor; IEA electronic annotation; ISO sequence orthology; ISS sequence or structural similarity

A protein complex that is involved in coordinating ribosome biogenesis with cell cycle progression. In human, it is composed of Pes1, Bop1, and WDR12; in Saccharomyces the proteins are known as Nop7p, Erb1 and Ytm1 respectively.

Genes annotated directly (3):
- Bop1 (BOP1 ribosomal biogenesis factor): part of, ISS; IBA; IEA; ISO
- Pes1 (pescadillo ribosomal biogenesis factor 1): part of, ISS; IBA; IEA; ISO
- Wdr12 (WD repeat domain 12): part of, ISS; IBA; IEA; ISO

Identifier: GO:0070545
Parent terms: is a nuclear protein-containing complex; part of nucleolus; part of 90S preribosome
